Positive Regulation of Myeloid Leukocyte Mediated Immunity (GO:0002888)
Homo sapiens, Enrichr library GO Biological Process 2026

Set type: genes annotated to a Gene Ontology biological process
Resource: http://www.geneontology.org/

Genes (12):
- CAMK4 (calcium/calmodulin dependent protein kinase IV)
- CD177 (CD177 molecule)
- F2RL1 (F2R like trypsin receptor 1)
- ITGAM (integrin subunit alpha M)
- ITGB2 (integrin subunit beta 2)
- MAVS (mitochondrial antiviral signaling protein)
- RIGI (RNA sensor RIG-I)
- SPI1 (Spi-1 proto-oncogene)
- STAP1 (signal transducing adaptor family member 1)
- STX4 (syntaxin 4)
- TICAM1 (TIR domain containing adaptor molecule 1)
- TYROBP (transmembrane immune signaling adaptor TYROBP)
